ameboidal-type cell migration (GO:0001667)
Homo sapiens, miEAA, GO Annotations indirect mature

microRNAs (2):
hsa-let-7b-5p, hsa-miR-28-5p
